# nonphotosensitive trichothiodystrophy 5

Organism: Caenorhabditis elegans
Source: Alliance of Genome Resources disease annotations
Evidence codes: IEA electronic annotation

A nonphotosensitive trichothiodystrophy characterized by sparse and brittle hair, facial dysmorphism, global developmental delays, growth deficiency, hypogonadism, and structural brain abnormalities that has material basis in hemizygous mutation in the RNF113A gene on chromosome Xq24.

Associated genes (1):
- rnf-113 (putative E3 ubiquitin-protein ligase rnf113): implicated via orthology, IEA based on RNF113A (Hsa)

Identifier: DOID:0111868
Synonyms: RNF113A-RELATED CONDITION; TTD5
Parent terms: is a X-linked dominant disease; is a nonphotosensitive trichothiodystrophy
